WP_KIT_RECEPTOR_SIGNALING
Homo sapiens, MSigDB 2026.2.Hs, WikiPathways

Kit receptor signaling

Exact source: WP304

Members (53):
AKT1, BAD, BTK, CBL, CRK, CRKL, DOK1, EP300, FOXO3, FYN, GAB2, GRB10, GRB2, GRB7, HRAS, INPP5D, JAK2, KIT, KITLG, LYN, MAP2K1, MAP2K2, MAPK1, MAPK14, MAPK3,
MAPK8, MAPT, MATK, MITF, PIK3R1, PIK3R2, PLCG1, PRKCA, PRKCB, PTPN11, PTPN6, RAF1, RPS6, RPS6KA1, RPS6KA3, RPS6KB1, SH2B2, SHC1, SOCS1, SOCS6, SOS1, SRC, STAT1, STAT3, STAT5A,
STAT5B, TEC, VAV1
